Organism: Homo sapiens
Source: DISEASES (Jensen lab), knowledge channel; confidence from 1 to 5

Genes annotated directly (1):
- PIK3R1 (phosphoinositide-3-kinase regulatory subunit 1): confidence 5, MedlinePlus

Term: SHORT syndrome
A syndrome of multiple anomalies whose name stands for short stature, hyperextensibility of joints, ocular depression, Rieger anomaly and teething delay which, along with mild intrauterine growth restriction, partial lipodystrophy, delayed bone age, hernias and progeroid appearance, that has material basis in heterozygous mutation in the PIK3R1 gene on chromosome 5q13.
Identifier: DOID:0111454
Synonyms: Aarskog-Ose-Pande syndrome; lipodystrophy-Rieger anomaly-diabetes syndrome; partial lipodystrophy with Rieger anomaly and short stature; Rieger anomaly-partial lipodystrophy syndrome; short stature, hyperextensibility, hernia, ocular depression, rieger anomaly, and teething delay
Parent terms: is a autosomal dominant disease; is a hypercalcemia; is a nephrocalcinosis; is a syndrome; is a Growth Disorders
